NAA60 (Homo sapiens): relations recorded in MSigDB transcription factor motif sets

NAA60 has its expression controlled by ATF2; CRX; DBP; ELK1; GABPA; GABPB2; GTF2A1; GTF2A2; HLF; MIF; NF1; NFIL3; RFX1.